Organism: Homo sapiens
Source: Enrichr library BioPlex 2017
Set type: proteins that physically interact with the named protein or belong to its complex
Resource: http://bioplex.hms.harvard.edu/

Genes (10):
- ELAVL2 (ELAV like RNA binding protein 2)
- H1-1 (H1.1 linker histone, cluster member)
- H1-4 (H1.4 linker histone, cluster member)
- H1-6 (H1.6 linker histone, cluster member)
- H2AX (H2A.X variant histone)
- NIFK (nucleolar protein interacting with the FHA domain of MKI67)
- PPAN (peter pan homolog)
- PRDM5 (PR/SET domain 5)
- RPS2 (ribosomal protein S2)
- ZCRB1 (zinc finger CCHC-type and RNA binding motif containing 1)

Gene list: YBX2
